Relations of Homo sapiens LYSET in curated interaction databases, through Pathway Commons

LYSET interacts with TMED10 (BioGRID) [PMID 35271311].